Organism: Candidozyma auris
Source: Gene Ontology annotations
Aspect: cellular component
Evidence codes: IEA electronic annotation

Genes annotated directly: located in, IEA (81):
- B9J08_000133
- B9J08_000171
- B9J08_000234
- B9J08_000291
- B9J08_000394
- B9J08_000412
- B9J08_000480
- B9J08_000721
- B9J08_000733
- B9J08_000752
- B9J08_000805
- B9J08_000815
- B9J08_000862
- B9J08_000904
- B9J08_001085
- B9J08_001105
- B9J08_001109
- B9J08_001138
- B9J08_001173
- B9J08_001188
- B9J08_001190
- B9J08_001192
- B9J08_001265
- B9J08_001300
- B9J08_001305
- B9J08_001337
- B9J08_001349
- B9J08_001396
- B9J08_001474
- B9J08_001644
- B9J08_001667
- B9J08_001692
- B9J08_001972
- B9J08_002059
- B9J08_002253
- B9J08_002424
- B9J08_002430
- B9J08_002458
- B9J08_002497
- B9J08_002521
- B9J08_002675
- B9J08_002750
- B9J08_002912
- B9J08_002917
- B9J08_002929
- B9J08_003383
- B9J08_003467
- B9J08_003495
- B9J08_003554
- B9J08_003780
- B9J08_003856
- B9J08_003876
- B9J08_003880
- B9J08_003896
- B9J08_003915
- B9J08_003937
- B9J08_004116
- B9J08_004262
- B9J08_004340
- B9J08_004369
- B9J08_004578
- B9J08_004624
- B9J08_004716
- B9J08_004747
- B9J08_004954
- B9J08_004983
- B9J08_005033
- B9J08_005038
- B9J08_005042
- B9J08_005110
- B9J08_005136
- B9J08_005241
- B9J08_005301
- B9J08_005476
- B9J08_005500
- B9J08_005515
- GCN5 (histone acetyltransferase GCN5)
- GLC7 (type 1 serine/threonine-protein phosphatase catalytic subunit GLC7)
- MEC1 (protein kinase MEC1)
- RPB1
- RTT109 (H3 histone acetyltransferase RTT109)

Further genes annotated to more specific terms (57):
- CJI97_001284
- B9J08_005271
- B9J08_004647
- CJI97_004027
- B9J08_001149
- CJI97_001655
- RPB2
- B9J08_000294
- B9J08_003996
- B9J08_001557
- B9J08_001320
- B9J08_000855
- B9J08_003255
- CJI97_004698
- B9J08_003128
- B9J08_004881
- CJI97_003444
- B9J08_003736
- B9J08_004426
- B9J08_003369
- B9J08_005144
- B9J08_005361
- B9J08_002137
- CJI97_002002
- B9J08_003207
- B9J08_002850
- CJI97_005444
- B9J08_000113
- B9J08_001836
- CJI97_003443
- B9J08_001236
- B9J08_002073
- B9J08_001130
- B9J08_003368
- CJI97_002264
- B9J08_003602
- B9J08_002988
- B9J08_005508
- B9J08_003426
- B9J08_005401
- CJI97_004936
- B9J08_003855
- CJI97_002263
- B9J08_002072
- B9J08_004754
- B9J08_005145
- B9J08_003814
- CJI97_005229
- B9J08_001302
- CJI97_000873
- B9J08_001141
- B9J08_000628
- CJI97_005228
- B9J08_002370
- B9J08_003239
- B9J08_000309
- B9J08_004839

GO term: chromatin
The ordered and organized complex of DNA, protein, and sometimes RNA, that forms the chromosome.
Identifier: GO:0000785
Parent terms: is a cellular anatomical structure; part of chromosome
Child terms with annotated genes: histone acetyltransferase complex (8); nucleosome (18); euchromatin (6); heterochromatin (28); nucleolar chromatin (1); HULC complex (2); CENP-A containing chromatin (4); Rpd3L-Expanded complex (4); SWI/SNF superfamily-type complex (5); HDA1 complex (1)
